Organism: Xenopus tropicalis
Source: Gene Ontology annotations
Aspect: molecular function
Evidence codes: IBA biological aspect of ancestor; IEA electronic annotation; ISS sequence or structural similarity

Genes annotated directly (3):
- myof (myoferlin, gene 1): enables, ISS
- syt14 (synaptotagmin 14): enables, IEA; IBA
- cptp (ceramide-1-phosphate transfer protein): enables, ISS

Genes annotated directly: enables, IEA (25):
LOC101730842, psd, sytl5, hip1r, LOC100494783, arhgap9, sptbn1, pitpnc1l, picalml, picalm, snap91, sytl4, arhgap15, rasa4, sptbn4, pitpnc1, unc13c, sptb, arhgap23, psd3, unc13a, hip1, rasa2, sptbn2, LOC100493137

Genes annotated directly: enables, IBA (35):
amph, apoa1, apoa4, apoa5, apoe, apom, arfip1, arfip2, bin1, bin2, clint1, dapp1, epn2, epn3, gin1, gle1, LOC116407702, MGC147475, mtss1, mtss1.2, mtss2, nup62, oc90, pacsin1, pacsin2,
pacsin3, pick1, pla2g10, pla2g1b, pla2g1bl, pla2g2d, pla2g2e, plekha1, plekha2, syt16

Further genes annotated to more specific terms (149):
LOC105945363, LOC100496229, LOC116409673, LOC116410220, anxa13, atg2a, gsn, anxa1.2, LOC116407959, anxa3, sestd1, veph1, snx20, gpr119, LOC116409817, timd4, myo10, syt8, snx24, amer2, scin, flii, esyt1, anxa6, exoc7,
golph3l, vil1, anxa4, rubcnl, syt6, anxa10, LOC116407929, zfyve1, cpne2, avil, sap30l, syt9, frmpd4, arap3, esyt3, anxa2, cetp, wipi2, gltp, syt13, LOC100493597, snx27, LOC100487148, dennd1a, plekha4,
trim72, LOC100496796, mapkap1, plekha5, zfyve16, dennd1c, zfyve1l, pitpnm2, jmjd7-pla2g4b, syt5, syt2, vps36, cpne4, c2cd5, snx14, esyt2, LOC100497338, anxa5, snx12, vill, pla2g4d, anxa11, bbs5, phlda2, zfyve19,
syt10, anxa9, anxa1.3, adap1, syt12, anxa1, anxa7, pitpnb, amer1, map1lc3b, cpne5, zfyve26, eea1, golph3, LOC116411089, zfyve9, plekhn1, cpne8, LOC101732649, syt4, tecpr1, exoc1, cpne3, atg2b, pla2g4a,
snx3, LOC116409453, arap1, amer3, cpne1, snx11, wipi1, syt3, gltpd2, syt7, adap2, capg, washc2c, snx4, syt11, pla2g4f, map1lc3a, LOC116407976, havcr1, zfyve28a, LOC101732711, syt15, plekha8, gabarap, LOC101732881,
svil, wdr45b, adap1l, LOC100488536, snx21, LOC100496020, syt1, rubcn, snx10, pitpna, pcyt1a, arap2, gabarapl1, arhgap32, LOC100493446, syt17, map1lc3c, cpne9, cpne7, phlda1, pitpnb.2, wdr45, gabarapl2, snx22

GO term: phospholipid binding
Binding to a phospholipid, a class of lipids containing phosphoric acid as a mono- or diester.
Identifier: GO:0005543
Parent terms: is a lipid binding
Child terms with annotated genes: phosphatidylserine binding (20); calcium-dependent phospholipid binding (58); 1-phosphatidylinositol binding (8); phosphatidylethanolamine binding (22); phosphatidylcholine binding (22); phosphatidic acid binding (1); phosphatidylglycerol binding (1); phosphatidylinositol phosphate binding (72); ceramide 1-phosphate binding (4)
